macrophage activation involved in immune response
Xenopus laevis, Gene Ontology annotations

A change in morphology and behavior of a macrophage resulting from exposure to a cytokine, chemokine, cellular ligand, or soluble factor, leading to the initiation or perpetuation of an immune response.

Identifier: GO:0002281
Synonyms: macrophage polarization involved in immune response
Parent terms: is a leukocyte activation involved in immune response; is a macrophage activation; part of myeloid cell activation involved in immune response
Aspect: biological process
Evidence codes: IEA electronic annotation

Genes annotated directly (2):
- sbno2.L (strawberry notch homolog 2 L homeolog): acts upstream of or within, IEA
- sbno2.S (strawberry notch homolog 2 S homeolog): acts upstream of or within, IEA
